GO term: Notch binding
Species: Drosophila melanogaster
Database: Gene Ontology annotations
Description: Binding to a Notch (N) protein, a surface receptor.
Identifier: GO:0005112
Synonyms: N binding; Notch receptor binding
Parent terms: is a signaling receptor binding
Aspect: molecular function
Evidence codes: IBA biological aspect of ancestor; IDA direct assay; IEA electronic annotation; IPI physical interaction; ISS sequence or structural similarity

Genes annotated directly (17):
- Akap200 (A kinase anchor protein 200): enables, IPI with N PMID:29309414
- C901 (C901): enables, IBA
- CG10365 (uncharacterized protein): enables, ISS
- crb (crumbs): enables, IBA
- Delta (delta): enables, IDA PMID:10504334; IDA (has input N) PMID:12909620; IPI with N PMID:15611340; IDA PMID:15707586; 5 more
- dx (deltex): enables, IPI with N PMID:11861487; IPI with N PMID:7671825; IPI with N PMID:8162848
- Kap-alpha3 (karyopherin alpha3): enables, IDA PMID:23840889
- Nedd4 (Nedd4): enables, IPI with N (part of negative regulation of Notch signaling pathway) PMID:15620649; IPI with N PMID:15620649
- Nle (Notchless): enables, IDA PMID:9857191
- numb (numb): enables, IDA PMID:8755476
- O-fut1 (O-fucosyltransferase 1): enables, IDA PMID:15692013; IDA PMID:17329366
- Pgant35A (Polypeptide N-acetylgalactosaminyltransferase 35A): enables, IBA
- Ser (Serrate): enables, IDA PMID:10504334; IDA (has input N) PMID:12909620; IDA (has input N) PMID:17923477; IPI with N PMID:20203305; 2 more
- spdo (sanpodo): enables, IPI with N PMID:12919675; IPI with N PMID:23609534
- Su(dx) (Suppressor of deltex): enables, IPI with N PMID:15620650; IPI with N PMID:17656366
- uif (uninflatable): enables, IPI with N PMID:25155514; IBA
- wry (weary): enables, IPI with N PMID:20203305; IBA
